GO term: negative regulation of fibroblast growth factor receptor signaling pathway
Species: Canis lupus familiaris
Database: Gene Ontology annotations
Description: Any process that stops, prevents, or reduces the frequency, rate or extent of fibroblast growth factor receptor signaling pathway activity.
Identifier: GO:0040037
Synonyms: down regulation of fibroblast growth factor receptor signaling pathway; down-regulation of fibroblast growth factor receptor signaling pathway; downregulation of fibroblast growth factor receptor signaling pathway; negative regulation of FGF receptor signaling pathway; negative regulation of FGF receptor signalling pathway; negative regulation of FGFR signaling pathway
Parent terms: is a negative regulation of signal transduction; is a regulation of fibroblast growth factor receptor signaling pathway; is a negative regulation of cellular response to growth factor stimulus
Regulates: negatively regulates fibroblast growth factor receptor signaling pathway
Aspect: biological process
Evidence codes: IBA biological aspect of ancestor; IEA electronic annotation

Genes annotated directly: involved in, IBA; IEA (6):
- GPC1 (glypican 1)
- SPRY3 (sprouty RTK signaling antagonist 3)
- SPRY4 (sprouty RTK signaling antagonist 4)
- SPRY1 (sprouty RTK signaling antagonist 1)
- SPRY2 (sprouty RTK signaling antagonist 2)
- SHISA2 (shisa family member 2)

Genes annotated directly: involved in, IEA (4):
CREB3L1 SULF1 SULF2 THBS1
